GO term: actin filament
Species: Rattus norvegicus
Database: Gene Ontology annotations
Description: A filamentous structure formed of a two-stranded helical polymer of the protein actin and associated proteins. Actin filaments are a major component of the contractile apparatus of skeletal muscle and the microfilaments of the cytoskeleton of eukaryotic cells. The filaments, comprising polymerized globular actin molecules, appear as flexible structures with a diameter of 5-9 nm. They are organized into a variety of linear bundles, two-dimensional networks, and three dimensional gels. In the cytoskeleton they are most highly concentrated in the cortex of the cell just beneath the plasma membrane.
Identifier: GO:0005884
Synonyms: microfilament
Parent terms: is a polymeric cytoskeletal fiber; part of actin cytoskeleton
Child terms with annotated genes: filamentous actin (33); actin filament branch point (1)
Aspect: cellular component
Evidence codes: IBA biological aspect of ancestor; IDA direct assay; IEA electronic annotation; IMP mutant phenotype; ISO sequence orthology; ISS sequence or structural similarity; TAS traceable author statement

Genes annotated directly (39):
- Acta1 (actin, alpha 1, skeletal muscle): is active in, IBA | located in, ISS; ISO
- Actr3 (actin related protein 3): located in, IDA PMID:10209028
- Afap1 (actin filament associated protein 1): is active in, IBA | located in, IDA PMID:12114187
- Aif1 (allograft inflammatory factor 1): colocalizes with, ISS; IBA | located in, ISO
- Aif1l (allograft inflammatory factor 1-like): colocalizes with, IBA | located in, ISO
- Avil (advillin): located in, ISS; IEA; ISO
- Bloc1s6 (biogenesis of lysosomal organelles complex 1 subunit 6): is active in, IEA
- Cald1 (caldesmon 1): located in, IDA PMID:3384851
- Cd2ap (CD2-associated protein): is active in, ISO
- Cnn3 (calponin 3): located in, TAS PMID:12564930
- Cnp (2',3'-cyclic nucleotide 3' phosphodiesterase): is active in, ISS (part of myelin sheath)
- Cobl (cordon-bleu WH2 repeat protein): colocalizes with, IBA | located in, ISO
- Coro1a (coronin 1A): is active in, IBA | located in, IEA; ISO
- Cotl1 (coactosin-like F-actin binding protein 1): colocalizes with, IBA
- Cttn (cortactin): colocalizes with, IMP PMID:18768925; ISS; IBA; IEA | located in, ISO
- Dapk3 (death-associated protein kinase 3): located in, IDA PMID:10602480
- Dbn1 (drebrin 1): located in, IDA PMID:10234022
- Dbnl (drebrin-like): colocalizes with, IBA
- Dlc1 (DLC1 Rho GTPase activating protein): located in, IDA PMID:15506980
- Dnaja3 (DnaJ heat shock protein family (Hsp40) member A3): colocalizes with, IEA | located in, ISO
- Flna (filamin A): located in, IDA PMID:15661894; IDA PMID:22872576
- Fmn1 (formin 1): located in, IEA
- Fmn2 (formin 2): located in, IEA
- Gas2l2 (growth arrest-specific 2 like 2): colocalizes with, IEA | located in, ISO
- Gck (glucokinase): located in, IDA PMID:9109397
- Gng12 (G protein subunit gamma 12): located in, IDA PMID:9492299
- Hck (HCK proto-oncogene, Src family tyrosine kinase): colocalizes with, ISS | located in, ISO
- Hcls1 (hematopoietic cell specific Lyn substrate 1): colocalizes with, IBA
- Inpp5d (inositol polyphosphate-5-phosphatase D): located in, IDA PMID:15661894
- Lmod1 (leiomodin 1): located in, IDA PMID:10520227
- Myh9 (myosin, heavy chain 9): located in, IDA PMID:21598299
- Myo9b (myosin IXb): is active in, IBA | located in, IDA PMID:9348541; ISO
- Pawr (pro-apoptotic WT1 regulator): colocalizes with, IDA PMID:16229834 | located in, IDA PMID:15817164
- Pof1b (POF1B, actin binding protein): is active in, IBA | located in, IEA; ISO
- Ptges3 (prostaglandin E synthase 3): located in, IDA PMID:8864660
- Rac2 (Rac family small GTPase 2): colocalizes with, IEA | located in, ISO
- Tfpt (TCF3 fusion partner): colocalizes with, IDA PMID:16229834
- Vcl (vinculin): located in, IDA PMID:15506980
- Wipf1 (WAS/WASL interacting protein family, member 1): is active in, IBA | located in, IDA PMID:11687573; IEA; ISO

Genes annotated directly: is active in, IBA | located in, ISO (4):
Actc1, Actg1, Actg1l1, Coro1b

Genes annotated directly: located in, IEA; ISO (10):
- Amot (angiomotin)
- Dmtn (dematin actin binding protein)
- Fyn (FYN proto-oncogene, Src family tyrosine kinase)
- Lcp1 (lymphocyte cytosolic protein 1)
- Misp (mitotic spindle positioning)
- Pak1 (p21 (RAC1) activated kinase 1)
- Shroom4 (shroom family member 4)
- Vps11 (VPS11 core subunit of CORVET and HOPS complexes)
- Vps18 (VPS18 core subunit of CORVET and HOPS complexes)
- Was (WASP actin nucleation promoting factor)

Genes annotated directly: located in, ISO (24):
- Abi2 (abl-interactor 2)
- Actn1 (actinin, alpha 1)
- Akap13 (A-kinase anchoring protein 13)
- Anxa1 (annexin A1)
- Apc2 (APC regulator of WNT signaling pathway 2)
- Dyrk1a (dual specificity tyrosine phosphorylation regulated kinase 1A)
- Gas2l1 (growth arrest-specific 2 like 1)
- Gas7 (growth arrest specific 7)
- Gdpd2 (glycerophosphodiester phosphodiesterase domain containing 2)
- Gjb6 (gap junction protein, beta 6)
- Keap1 (Kelch-like ECH-associated protein 1)
- Myo1b (myosin Ib)
- Myo5a (myosin VA)
- Myo6 (myosin VI)
- Palld (palladin, cytoskeletal associated protein)
- Rac1 (Rac family small GTPase 1)
- Rhoq (ras homolog family member Q)
- Sh2b2 (SH2B adaptor protein 2)
- Src (SRC proto-oncogene, non-receptor tyrosine kinase)
- Tek (TEK receptor tyrosine kinase)
- Tsc1 (TSC complex subunit 1)
- Vps16 (VPS16 core subunit of CORVET and HOPS complexes)
- Whrn (whirlin)
- Yes1 (YES proto-oncogene 1, Src family tyrosine kinase)

Genes annotated directly: is active in, IBA (17):
Tpm3 Myo9a Tpm2 LOC102552318 Tpm4 Actb Diaph3 Coro7 Tpm1 Twf1 Coro2b Pls3 Fhdc1 Coro2a Coro6 Actbl2 Diaph1

Genes annotated directly: located in, ISS; ISO (7):
Ackr2, Ezr, Lima1, Lmod2, Luzp1, Mark2, Tmod1

Further genes annotated to more specific terms (27):
- Arpc2 (actin related protein 2/3 complex, subunit 2)
- Arpc3 (actin related protein 2/3 complex, subunit 3)
- Carmil1 (capping protein regulator and myosin 1 linker 1)
- Dpysl3 (dihydropyrimidinase-like 3)
- Dusp22 (dual specificity phosphatase 22)
- Espn (espin)
- Jam3 (junctional adhesion molecule 3)
- Kptn (kaptin (actin binding protein))
- Map3k1 (mitogen-activated protein kinase kinase kinase 1)
- Myo18b (myosin XVIIIb)
- Myo1a (myosin IA)
- Myo1c (myosin 1C)
- Myo1f (myosin IF)
- Myo3a (myosin IIIA)
- Nckap1 (NCK-associated protein 1)
- Pdlim1 (PDZ and LIM domain 1)
- Pdlim2 (PDZ and LIM domain 2)
- Pdlim3 (PDZ and LIM domain 3)
- Pdlim4 (PDZ and LIM domain 4)
- Pdlim5 (PDZ and LIM domain 5)
- Pdlim7 (PDZ and LIM domain 7)
- Prickle4 (prickle planar cell polarity protein 4)
- Rac3 (Rac family small GTPase 3)
- Specc1 (sperm antigen with calponin homology and coiled-coil domains 1)
- Specc1l (sperm antigen with calponin homology and coiled-coil domains 1-like)
- Tmsb15a (thymosin beta 15a)
- Tmsb15b2 (thymosin beta 15B2)
